Organism: Homo sapiens
Source: Harmonizome dataset HMDB Metabolites of Enzymes
Set type: metabolite
Association: protein-metabolite associations by manual literature curation
Measurement: association by literature curation

Genes (39):
ALG13, B3GNT1, B3GNT2, B3GNT5, DPAGT1, EOGT, EXT1, EXT2, EXTL1, EXTL2, EXTL3, GCNT1, GCNT2, GCNT3, GCNT4, GNE, GNPTAB, HAS1, HAS2, HAS3, MGAT1, MGAT2, MGAT3, MGAT4A, MGAT4B,
MGAT4C, MGAT5, MGAT5B, OGT, PIGA, PIGC, PIGH, PIGP, PIGQ, POMGNT1, POMGNT2, SLC35A3, UAP1, UAP1L1

Gene set: Uridine diphosphate-N-acetylglucosamine
Link: http://www.hmdb.ca/metabolites/HMDB00290
